# Transmembrane transport: solute carrier

Organism: Caenorhabditis elegans
Source: WormCat

Genes (197):
B0041.5, B0252.3, B0303.11, B0361.11, C03B1.13, C06H5.6, C18H9.5, C29H12.2, C35A11.4, C35A5.3, C39E9.7, C44C10.3, C46C2.2, C50D2.2, C51E3.6, C53B4.3, chca-1, chtl-1, cima-1, ent-2, ent-3, ent-4, ent-5, ent-6, ent-7,
F01G12.1, F10E7.9, F10G7.5, F11D5.5, F11D5.7, F13B12.2, F17C11.12, F17E5.2, F21G4.1, F23F1.6, F23F12.13, F23F12.3, F27C1.2, F31E8.4, F32H5.4, F41C3.2, F41E7.2, F45E10.2, F47E1.2, F47E1.4, F48E3.2, F53B1.8, F53H8.3, F56F4.3, F58G6.3,
F58G6.7, fdgt-1, fdgt-2, folt-3, fpn-1.1, fpn-1.2, gem-1, glt-7, H11E01.2, K02F3.2, K02G10.5, K05F1.6, K07H8.2, K08C7.1, K08F9.1, K08H10.6, K09C4.1, K09C4.2, K09C4.4, K09C4.5, K09E9.1, K11D9.3, K12C11.3, K12C11.6, K12C11.7,
kcc-1, kcc-3, lelo-2, M117.1, M162.5, mfsc-1, ncx-10, ncx-2, ncx-3, ncx-4, ncx-5, ncx-6, ncx-7, ncx-8, ncx-9, nhx-9, nkcc-1, nstp-1, nstp-3, nstp-6, nstp-7, nstp-8, nstp-9, oct-2, osta-1,
osta-2, osta-3, pes-23, pitr-1, pitr-2, pitr-3, pitr-4, pitr-5, pitr-6, R09B5.11, R10D12.1, R10F2.5, R11E3.2, rft-1, rft-2, slc-17.1, slc-17.2, slc-17.3, slc-17.4, slc-17.5, slc-17.6, slc-17.7, slc-17.8, slc-17.9, slc-28.1,
slc-28.2, slc-30A5, slc-30A9, slc-46A, slc-5A12, slc-9B.1, slc-9B.2, slcr-46.1, slcr-46.2, smvt-1, snf-10, snf-2, snf-3, snf-5, snf-7, snf-9, suex-2, svct-1, T04B8.5, T05A1.5, T07G12.2, T07G12.4, T08B1.1, T10C6.6, T11G6.2,
T11G6.3, T11G6.4, T12B3.2, T19D12.9, T22F7.1, T26C5.3, ttm-1, ucp-4, vglu-2, vglu-3, vnut-1, W01G7.4, Y15E3A.4, Y32F6B.1, Y37A1A.3, Y39B6A.41, Y47G6A.7, Y4C6B.3, Y4C6B.4, Y51A2D.18, Y57G11C.23, Y58A7A.1, Y59E9AL.4, Y61A9LA.1, Y66D12A.13,
Y70G10A.3, Y71G10AR.4, Y73E7A.3, zipt-1, zipt-11, zipt-13, zipt-15, zipt-16, zipt-17, zipt-2.1, zipt-2.2, zipt-2.3, zipt-2.4, zipt-3, zipt-7.1, zipt-7.2, zipt-9, ZK1053.6, ZK185.2, ZK563.2, ZK829.9, ZK892.3
